absent mature B cells
Mus musculus, Mouse Genome Informatics, Mammalian Phenotype annotations of single-gene genotypes

absence of the mature form of a B cell, a type of lymphocyte whose defining characteristic is the expression of an immunoglobulin complex

Identifier: MP:0008212
Synonyms: absent mature B lymphocyte; absent mature B-cell; absent mature B-lymphocyte
Parent terms: is a decreased mature B cell number

Genes whose perturbation gives this phenotype (13):
- Spi1 (Spi-1 proto-oncogene): Spi1<tm1Ram>/Spi1<tm1Ram> PMID:8896458
- Btk (Bruton agammaglobulinemia tyrosine kinase): Btk<tm1Gsv>/Y PMID:8890160
- Ighm (immunoglobulin heavy constant mu): Ighm<tm1Cgn>/Ighm<tm1Cgn> PMID:1545868; Ighm<tm1Cgn>/Ighm<tm1Cgn> PMID:15475246; Ighm<tm2.1Bgmn>/Ighm<tm2.1Bgmn> PMID:15475246
- Prkdc (protein kinase, DNA activated, catalytic polypeptide): Prkdc<tm1Gcl>/Prkdc<tm1Gcl> PMID:9990036
- Cd79a (CD79A antigen (immunoglobulin-associated alpha)): Cd79a<tm2Pld>/Cd79a<tm2Pld> PMID:12097390
- Rag2 (recombination activating gene 2): Rag2<tm1Fwa>/Rag2<tm1Fwa> PMID:1547487
- Igh-J (immunoglobulin heavy chain, joining region): Igh-J<tm1Cgn>/Igh-J<tm1Cgn> PMID:8513499; Igh-J<tm1Jkbv>/Igh-J<tm1Jkbv> PMID:9687526
- Cd22 (CD22 antigen): Cd22<tm2Lnit>/Cd22<tm2Lnit> PMID:23836650; Cd22<tm3Lnit>/Cd22<tm3Lnit> PMID:23836650
- Igh (immunoglobulin heavy chain complex): Igh<tm1Ktom>/Igh<tm1Ktom> PMID:22051050
- Rag1 (recombination activating 1): Rag1<tm1Mom>/Rag1<tm1Mom> PMID:1547488; Rag1<tm1Jsek>/Rag1<tm1Jsek> PMID:19126872
- Ebf1 (early B cell factor 1): Ebf1<tm1Rug>/Ebf1<tm1Rug> PMID:7542362
- Pax5 (paired box 5): Pax5<tm1Mbu>/Pax5<tm1Mbu> PMID:8790871
- Xrcc6 (X-ray repair cross complementing 6): Xrcc6<tm1Gcl>/Xrcc6<tm1Gcl> PMID:9294146; Xrcc6<tm1Fwa>/Xrcc6<tm1Fwa> PMID:9390689
